Cell type: Endothelial cells, Retina
Species: Danio rerio
Database: singleCellBase
Subtypes: Vascular/endothelial cells
Papers: Gene regulatory networks controlling vertebrate retinal regeneration
Tissue: Retina

Markers, PMID 33004674 (3):
cdh5, tek, tie1
